Compounds and their targets, DrugCentral
Organism: Escherichia coli (strain K12)
Each line gives the genes, then the name.

Thymidylate synthase (thyA; pKi 5.33; enzyme) -> phenolphthalein
Bacterial penicillin-binding protein (mrcA|mrcB|dacC|mrdA|ftsI|dacA|dacB; inhibitor; mechanism of action; enzyme) -> phenoxymethylpenicillin
Bacterial penicillin-binding protein (mrcA|mrcB|dacC|mrdA|ftsI|dacA|dacB; inhibitor; mechanism of action; enzyme) -> piperacillin
Beta-lactamase (ampC; pIC50 5.4; enzyme) -> quercetin
D-alanylalanine synthetase (ddlB; pIC50 4.7; enzyme) -> quercetin
Enoyl-[acyl-carrier-protein] reductase [NADH] FabI (fabI; pIC50 4.7; enzyme) -> quercetin
Thymidylate synthase (thyA; pIC50 5.244; enzyme) -> raltitrexed
Bacterial DNA-directed RNA polymerase (rpoA|rpoZ|rpoC|rpoB; inhibitor; mechanism of action; enzyme) -> rifabutin
DNA-directed RNA polymerase subunit beta (rpoB; inhibitor; mechanism of action; enzyme) -> rifampicin
DNA-directed RNA polymerase subunit beta (rpoB; inhibitor; mechanism of action; enzyme) -> rifamycin
Bacterial DNA-directed RNA polymerase (rpoA|rpoZ|rpoC|rpoB; inhibitor; mechanism of action; enzyme) -> rifapentine
Bacterial DNA-directed RNA polymerase (rpoA|rpoZ|rpoC|rpoB; inhibitor; mechanism of action; enzyme) -> rifaximin
Beta-lactamase (ampC; pIC50 6.33; enzyme) -> rose bengal
30S ribosomal protein S12 (rpsL; cytosolic other) -> sisomicin
DNA gyrase (gyrA|gyrB; inhibitor; mechanism of action; enzyme) -> sparfloxacin
Topoisomerase IV (parC|parE; inhibitor; mechanism of action; enzyme) -> sparfloxacin
30S ribosomal protein S12 (rpsL; cytosolic other) -> spectinomycin
Beta-lactamase (ampC; pIC50 4.18; enzyme) -> sulbactam
Beta-lactamase (ampC; pIC50 4.85; enzyme) -> sulconazole
Dihydropteroate synthase (folP; inhibitor; mechanism of action; enzyme) -> sulfacetamide
Dihydropteroate synthase (folP; inhibitor; mechanism of action; enzyme) -> sulfadiazine
Dihydropteroate synthase (folP; inhibitor; mechanism of action; enzyme) -> sulfadiazine silver
Dihydropteroate synthase (folP; inhibitor; mechanism of action; enzyme) -> sulfadimidine
Dihydropteroate synthase (folP; inhibitor; mechanism of action; enzyme) -> sulfafurazole
Dihydropteroate synthase (folP; inhibitor; mechanism of action; enzyme) -> sulfalene
Dihydropteroate synthase (folP; inhibitor; mechanism of action; enzyme) -> sulfamerazine
Dihydropteroate synthase (folP; inhibitor; mechanism of action; enzyme) -> sulfameter
Dihydropteroate synthase (folP; inhibitor; mechanism of action; enzyme) -> sulfamethizole
Bifunctional protein FolC (folC; enzyme) -> sulfamethoxazole
Dihydropteroate synthase (folP; inhibitor; mechanism of action; pIC50 5.33; enzyme) -> sulfamethoxazole
Dihydropteroate synthase (folP; inhibitor; mechanism of action; enzyme) -> sulfanilamide
Dihydropteroate synthase (folP; inhibitor; mechanism of action; enzyme) -> sulfaphenazole
Dihydropteroate synthase (folP; inhibitor; mechanism of action; enzyme) -> sulfapyridine
Dihydropteroate synthase (folP; inhibitor; mechanism of action; pIC50 5.6; enzyme) -> sulfathiazole
Dihydropteroate synthase (folP; inhibitor; mechanism of action; enzyme) -> sulfisoxazole acetyl
Beta-lactamase (ampC; pIC50 7.824; enzyme) -> tazobactam
30S ribosomal protein S4 (rpsD; ribosomal protein) -> tetracycline
30S ribosomal protein S9 (rpsI; ribosomal protein) -> tetracycline
Dihydrofolate reductase (folA; pKi 8.35; enzyme) -> tetroxoprim
Methionine aminopeptidase (map; pIC50 6.33; enzyme) -> thiabendazole
